PMC7426400-Data Sheet 1.docx-25-CEBPB CEBPB
Homo sapiens, Enrichr library Rummagene transcription factors

Study: PMC7426400
Set type: gene sets mined from supplementary tables of open-access papers
Resource: https://rummagene.com/

Genes (9):
- E2F4 (E2F transcription factor 4)
- ETS1 (ETS proto-oncogene 1, transcription factor)
- GATA2 (GATA binding protein 2)
- JUN (Jun proto-oncogene, AP-1 transcription factor subunit)
- NRF1 (nuclear respiratory factor 1)
- SIN3A (SIN3 transcription regulator family member A)
- STAT1 (signal transducer and activator of transcription 1)
- TCF12 (transcription factor 12)
- ZEB1 (zinc finger E-box binding homeobox 1)
